PD086251
Homo sapiens, Probes & Drugs

Targets (6):
- MMP1 (matrix metallopeptidase 1): biochemical pActivity 6.3
- CA2 (carbonic anhydrase 2): biochemical pActivity 5.13
- CA9 (carbonic anhydrase 9): biochemical pActivity 5.05
- CA1 (carbonic anhydrase 1): biochemical pActivity 5.06
- MMP2 (matrix metallopeptidase 2): biochemical pActivity 7.1
- CA12 (carbonic anhydrase 12): biochemical pActivity 5.14
